Organism: Mus musculus
Source: MSigDB 2026.2.Mm, BioCarta pathways

Members (6):
- Egf (epidermal growth factor)
- Egfr (epidermal growth factor receptor)
- Nrg1 (neuregulin 1)
- Rnf41 (ring finger protein 41)
- Erbb3 (erb-b2 receptor tyrosine kinase 3)
- Ube2d1 (ubiquitin-conjugating enzyme E2D 1)

Set: BIOCARTA_ERBB3_PATHWAY
Neuroregulin receptor degredation protein-1 Controls ErbB3 receptor recycling
